Organism: Homo sapiens
Source: GeneSigDB
Tissue: Breast
Study organism: Human
Platform: affy_U133Plus2
Source paper: PMID 18698033, tableS1-ERBB21

Genes (28):
ABCA12, ANO10, ATP2C2, CASC3, CDK18, CEACAM5, CLCA2, CREG1, CUEDC1, CYP2J2, ERBB2, FJX1, GSDMB, HGD, HOXC11, ITGA3, KCTD9, LASP1, NR1D1, ORMDL2, PGAP3, PHB1, PNMT, PSMD3, RAP1GAP,
SNX7, SPATA20, WIPF2

Signature: Breast_Desmedt08_28genes_ERBB2_Module
Supplementary Table 1-ERBB2 Gene Module; HER2-phenoytype gene module; the module was populated by genes being significantly correlated to ERBB2 as determined by a cross-validation strategy in a meta-analytical framework 
